GO term: osteoblast proliferation
Species: Rattus norvegicus
Database: Gene Ontology annotations
Description: The multiplication or reproduction of osteoblasts, resulting in the expansion of an osteoblast cell population. An osteoblast is a bone-forming cell which secretes an extracellular matrix. Hydroxyapatite crystals are then deposited into the matrix to form bone.
Identifier: GO:0033687
Parent terms: is a cell population proliferation
Aspect: biological process
Evidence codes: IEA electronic annotation; ISO sequence orthology; ISS sequence or structural similarity

Genes annotated directly (5):
- Ift80 (intraflagellar transport 80): acts upstream of or within, ISO
- Osr2 (odd-skipped related transcription factor 2): involved in, ISS; ISO
- Junb (JunB proto-oncogene, AP-1 transcription factor subunit): acts upstream of or within, ISO
- Mus81 (MUS81 structure-specific endonuclease subunit): involved in, IEA; ISO
- Fignl1 (fidgetin-like 1): involved in, ISS; ISO

Shown not to apply (1):
- Lrrc17 (leucine rich repeat containing 17): involved in, ISO
